Organism: Homo sapiens
Source: KEA3, BioGRID 2021 library
Content: binding partners from BioGRID

Interacting proteins (14):
ANKRD28, CDC37, CDKL4, EDIL3, FKBP5, FOXR1, H3-7, HSP90AA5P, HSP90AB3P, HSP90AB4P, PSMB5, SIRT1, SUPT5H, TRIP6

Kinase: CDKL1 (cyclin dependent kinase like 1)
